Organism: Schizosaccharomyces pombe
Source: PomBase single-locus phenotype annotations

Genes whose perturbation gives this phenotype (1):
- bub1 (protein kinase Bub1): bub1delta (deletion, cell growth assay) PMID:14730319

Phenotype: abolished protein localization to pericentric heterochromatin during mitosis
A cell phenotype in which the localization of a protein to pericentric heterochromatin is abolished during mitosis.
Identifier: FYPO:0007651
Synonyms: abolished protein localization to centromeric heterochromatin during mitosis; abolished protein localization to nuclear centromeric heterochromatin during mitosis; abolished protein localization to pericentric heterochromatin during mitosis during vegetative growth; abolished protein localization to pericentric heterochromatin during mitotic nuclear division
Parent terms: is a abnormal protein localization to pericentric heterochromatin
